Set: hsa-miR-611
Species: Homo sapiens
Database: Harmonizome dataset TargetScan Predicted Nonconserved microRNA Targets
Description: microRNA 611. microRNAs (miRNAs) are short (20-24 nt) non-coding RNAs that are involved in post-transcriptional regulation of gene expression in multicellular organisms by affecting both the stability and translation of mRNAs. miRNAs are transcribed by RNA polymerase II as part of capped and polyadenylated primary transcripts (pri-miRNAs) that can be either protein-coding or non-coding. The primary transcript is cleaved by the Drosha ribonuclease III enzyme to produce an approximately 70-nt stem-loop precursor miRNA (pre-miRNA), which is further cleaved by the cytoplasmic Dicer ribonuclease to generate the mature miRNA and antisense miRNA star (miRNA*) products. The mature miRNA is incorporated into a RNA-induced silencing complex (RISC), which recognizes target mRNAs through imperfect base pairing with the miRNA and most commonly results in translational inhibition or destabilization of the target mRNA. The RefSeq represents the predicted microRNA stem-loop. [provided by RefSeq, Sep 2009] (NCBI Entrez Gene Database, 693196)
Link: http://www.targetscan.org/cgi-bin/targetscan/vert_70/targetscan.cgi?mirg=hsa-miR-611
Set type: microRNA
Association: target gene-microRNA associations predicted using nonconserved miRNA seed sequences
Measurement: association by computational motif search

Genes (84):
- NUP210L (nucleoporin 210 like)
- EDDM3A (epididymal protein 3A)
- MTRF1L (mitochondrial translation release factor 1 like)
- DCAF8L1 (DDB1 and CUL4 associated factor 8 like 1)
- SERTAD1 (SERTA domain containing 1)
- LARP6 (La ribonucleoprotein 6, translational regulator)
- TTC38 (tetratricopeptide repeat domain 38)
- ZNF714 (zinc finger protein 714)
- TMPPE (transmembrane protein with metallophosphoesterase domain)
- ABL1 (ABL proto-oncogene 1, non-receptor tyrosine kinase)
- NIPA1 (NIPA magnesium transporter 1)
- VAMP1 (vesicle associated membrane protein 1)
- SNRNP25 (small nuclear ribonucleoprotein U11/U12 subunit 25)
- MYL4 (myosin light chain 4)
- NLE1 (notchless homolog 1)
- EEF2 (eukaryotic translation elongation factor 2)
- GET1 (guided entry of tail-anchored proteins factor 1)
- CARD19 (caspase recruitment domain family member 19)
- RERE (arginine-glutamic acid dipeptide repeats)
- GRK3 (G protein-coupled receptor kinase 3)
- DUSP8 (dual specificity phosphatase 8)
- SRA1 (steroid receptor RNA activator 1)
- C14orf180 (chromosome 14 open reading frame 180)
- SECTM1 (secreted and transmembrane 1)
- OSBP2 (oxysterol binding protein 2)
- CLCN3 (Cl-/H+ antiporter 3)
- LMO1 (LIM domain only 1)
- SELENOI (selenoprotein I)
- LIN7C (lin-7 cell polarity scaffold C)
- ELOVL5 (ELOVL fatty acid elongase 5)
- DLL1 (delta like canonical Notch ligand 1)
- HERC2 (HECT and RLD domain containing E3 ubiquitin protein ligase 2)
- HPSE (heparanase)
- NME3 (NME/NM23 nucleoside diphosphate kinase 3)
- UNC13A (unc-13 homolog A)
- TRPS1 (transcriptional repressor GATA binding 1)
- R3HDM4 (R3H domain containing 4)
- PGPEP1 (pyroglutamyl-peptidase I)
- MAPKAP1 (MAPK associated protein 1)
- PPIA (peptidylprolyl isomerase A)
- DPYD (dihydropyrimidine dehydrogenase)
- FOXN3 (forkhead box N3)
- P2RX1 (purinergic receptor P2X 1)
- ISX (intestine specific homeobox)
- SLX4 (SLX4 structure-specific endonuclease subunit)
- RAB14 (RAB14, member RAS oncogene family)
- PDAP1 (PDGFA associated protein 1)
- WDR5 (WD repeat domain 5)
- MOBP (myelin associated oligodendrocyte basic protein)
- DAP (death associated protein)
- LHFPL4 (LHFPL tetraspan subfamily member 4)
- DDX3Y (DEAD-box helicase 3 Y-linked)
- PRUNE1 (prune exopolyphosphatase 1)
- RBKS (ribokinase)
- PNN (pinin, desmosome associated protein)
- FBXO31 (F-box protein 31)
- MARCO (macrophage receptor with collagenous structure)
- NISCH (nischarin)
- CNTNAP2 (contactin associated protein 2)
- C9orf85 (chromosome 9 open reading frame 85)
- ASB1 (ankyrin repeat and SOCS box containing 1)
- ZNF587 (zinc finger protein 587)
- EFNB3 (ephrin B3)
- DCLRE1C (DNA cross-link repair 1C)
- ZNF620 (zinc finger protein 620)
- ZNF672 (zinc finger protein 672)
- TBC1D3B (TBC1 domain family member 3B)
- DMWD (DM1 locus, WD repeat containing)
- NCS1 (neuronal calcium sensor 1)
- SMAD7 (SMAD family member 7)
- LRRC74A (leucine rich repeat containing 74A)
- CRTAM (cytotoxic and regulatory T cell molecule)
- DENR (density regulated re-initiation and release factor)
- TNFRSF13B (TNF receptor superfamily member 13B)
- TATDN2 (TatD DNase domain containing 2)
- DEPDC5 (DEP domain containing 5, GATOR1 subcomplex subunit)
- SHD (Src homology 2 domain containing transforming protein D)
- PDLIM2 (PDZ and LIM domain 2)
- APH1A (aph-1A gamma-secretase subunit)
- KMT5A (lysine methyltransferase 5A)
- DACH2 (dachshund family transcription factor 2)
- PHLDA1 (pleckstrin homology like domain family A member 1)
- TNN (tenascin N)
- INPP4A (inositol polyphosphate-4-phosphatase type I A)
